PD228872
Homo sapiens, Probes & Drugs

Targets (4):
- AMPC: biochemical pActivity 4.0
- HPGD (15-hydroxyprostaglandin dehydrogenase): biochemical pActivity 4.45
- FFP: biochemical pActivity 5.0
- PTPN11 (protein tyrosine phosphatase non-receptor type 11): biochemical pActivity 5.5
